Organism: Homo sapiens
Source: Harmonizome dataset InterPro Predicted Protein Domain Annotations
Set type: protein domain
Association: protein-protein domain associations by sequence similarity to domain signatures
Measurement: association by computational motif search

Genes (7):
GRK1, GRK2, GRK3, GRK4, GRK5, GRK6, GRK7

Gene set: GPCR kinase
Link: https://www.ebi.ac.uk/interpro/entry/IPR000239
